Organism: Xenopus tropicalis
Source: Gene Ontology annotations
Aspect: biological process
Evidence codes: IEA electronic annotation

Genes annotated directly (1):
- ddias (DNA damage induced apoptosis suppressor): acts upstream of or within, IEA

Further genes annotated to more specific terms (2):
bcl2l12, triap1

GO term: negative regulation of intrinsic apoptotic signaling pathway in response to DNA damage
Any process that stops, prevents or reduces the frequency, rate or extent of intrinsic apoptotic signaling pathway in response to DNA damage.
Identifier: GO:1902230
Synonyms: down regulation of intrinsic apoptotic signaling pathway in response to DNA damage; down-regulation of intrinsic apoptotic signaling pathway in response to DNA damage; downregulation of intrinsic apoptotic signaling pathway in response to DNA damage
Parent terms: is a regulation of intrinsic apoptotic signaling pathway in response to DNA damage; is a negative regulation of intrinsic apoptotic signaling pathway
Regulates: negatively regulates intrinsic apoptotic signaling pathway in response to DNA damage
Child terms with annotated genes: negative regulation of intrinsic apoptotic signaling pathway in response to DNA damage by p53 class mediator (2)
